Organism: Homo sapiens
Source: KEA3, STRING.bind library
Content: physical partners from STRING

Interacting proteins (50):
A1BG-AS1, BIRC6, CAB39, CAB39L, CAMKK1, CAMKK2, CASK, DLG5, GRID2IP, HACE1, IGDCC3, INPPL1, LNX1, MAGI3, MAST1, MET, MIB1, MIB2, MST1R, NLK, OXSR1, PATJ, PDIK1L, PDZD2, PRKAB1,
PRKAB2, PRKACA, PRKACB, PRKACG, PRKAG1, PRKAG2, PRKAG3, PRKX, SGK3, SLC2A10, SLC2A12, SLC2A13, SLC2A6, SLC2A8, STK35, STK39, STRADA, STRADB, TONSL, TRIM23, TRIO, ULK1, ULK2, ULK3, USP32

Kinase: PASK (PAS domain containing serine/threonine kinase)
